# inositol-3-phosphate synthase activity

Organism: Arabidopsis thaliana
Source: Gene Ontology annotations
Aspect: molecular function
Evidence codes: EXP inferred from experiment; IBA biological aspect of ancestor; IDA direct assay; IEA electronic annotation; IGI genetic interaction; ISS sequence or structural similarity

Catalysis of the reaction: D-glucose 6-phosphate = 1D-myo-inositol 3-phosphate. This reaction requires NAD, which dehydrogenates the CHOH group to CO at C-5 of the glucose 6-phosphate, making C-6 into an active methylene, able to condense with the aldehyde at C-1. Finally, the enzyme-bound NADH reconverts C-5 into the CHOH form.

Genes annotated directly (3):
- MIPS3 (myo-inositol-1-phosphate synthase 3): enables, IGI with SGD:S000003689 PMID:21505066; IEA; IBA
- MIPS1 (myo-inositol-1-phosphate synthase 1): enables, IDA PMID:12228386; EXP PMID:20215587; IGI with SGD:S000003689 PMID:21505066; IEA; 2 more
- MIPS2 (myo-inositol-1-phosphate synthase 2): enables, IGI with SGD:S000003689 PMID:21505066; IEA; IBA

Identifier: GO:0004512
Parent terms: is a intramolecular lyase activity
